autosomal dominant intellectual developmental disorder 43
Xenopus tropicalis, Alliance of Genome Resources disease annotations

An autosomal dominant intellectual developmental disorder characterized by delayed psychomotor development with impaired intellectual development and poor speech, hypotonia, and nonspecific dysmorphic features that has material basis in an autosomal dominant mutation of the HIVEP2 gene on chromosome 6q24.2.

Identifier: DOID:0070073
Synonyms: autosomal dominant mental retardation 43; autosomal dominant non-syndromic intellectual disability 43; intellectual disability, autosomal dominant 43; MRD43
Parent terms: is a autosomal dominant intellectual developmental disorder
Evidence codes: IEA electronic annotation

Associated genes (1):
- hivep2 (human immunodeficiency virus type I enhancer binding protein 2): implicated via orthology, IEA based on HIVEP2 (Hsa)
